embryonic heart tube left/right pattern formation
Mus musculus, Gene Ontology annotations

The pattern specification process that results in the subdivision of the left/right axis of the embryonic heart tube in space to define an area or volume in which specific patterns of cell differentiation will take place.

Identifier: GO:0060971
Parent terms: is a left/right pattern formation; part of embryonic heart tube development
Aspect: biological process
Evidence codes: IMP mutant phenotype

Genes annotated directly (7):
- Cimap3 (ciliary microtubule associated protein 3): acts upstream of or within, IMP PMID:20643351
- Cited2 (Cbp/p300-interacting transactivator, with Glu/Asp-rich carboxy-terminal domain, 2): involved in, IMP PMID:15475956
- Ift122 (intraflagellar transport 122): involved in, IMP PMID:21209331
- Invs (inversin): acts upstream of or within, IMP (occurs in heart) PMID:9192865
- Megf8 (multiple EGF-like-domains 8): involved in, IMP PMID:24052814
- Nkx2-5 (NK2 homeobox 5): acts upstream of or within, IMP (occurs in heart) PMID:9192865
- Pitx2 (paired-like homeodomain transcription factor 2): involved in, IMP PMID:17234970
